Disease: Sciatica
Species: Rattus norvegicus
Database: Rat Genome Database disease ontology annotations
Description: A condition characterized by pain radiating from the back into the buttock and posterior/lateral aspects of the leg. Sciatica may be a manifestation of SCIATIC NEUROPATHY; RADICULOPATHY (involving the SPINAL NERVE ROOTS; L4, L5, S1, or S2, often associated with INTERVERTEBRAL DISK DISPLACEMENT); or lesions of the CAUDA EQUINA.
Identifier: DOID:9007194
Synonyms: Bilateral Sciatica; Bilateral Sciaticas; Sciatic Neuralgia; Sciatic Neuralgias
Parent terms: is a sciatic neuropathy; is a Neuralgia
Evidence codes: IDA direct assay; IMP mutant phenotype

Genes annotated directly (2):
- Bloc1s2 (biogenesis of lysosomal organelles complex-1, subunit 2): IMP PMID:16176350
- Tnfrsf1b (TNF receptor superfamily member 1B): treatment, IDA PMID:22425187
